# L-Aspartic Acid

Organism: Homo sapiens
Source: Harmonizome dataset DrugBank Drug Targets
Set type: drug
Association: protein-drug associations by manual literature curation
Measurement: association by literature curation

The L-enantiomer of aspartic acid. (Chemical Entities of Biological Interest Ontology, CHEBI_17053)

Genes (21):
ACY1, ACY3, ADSS1, ADSS2, ASNS, ASPA, ASPH, ASRGL1, ASS1, CAD, DARS1, DARS2, GOT1, GOT2, LYZ, PAICS, RNASE1, SLC16A10, SLC1A1, SLC25A12, SLC25A13

Link: http://www.drugbank.ca/drugs/DB00128
